# GNF-PF-2812

Organism: Homo sapiens
Source: DSigDB
Evidence: ChEMBL activity

Targets (6):
- AGTR1 (angiotensin II receptor type 1): IC50 6975.0 nM
- KDM4A (lysine demethylase 4A): Potency 22387.2 nM
- PKM (pyruvate kinase M1/2): Potency 15848.9 nM
- SMN1; SMN2: Potency 1122.0 nM
- RAB9A (RAB9A, member RAS oncogene family): Potency 100.0 nM
- MITF (melanocyte inducing transcription factor): AC50 14486.0 nM; AC50 14973.0 nM; AC50 4216.0 nM
